Set: GOBP_SODIUM_ION_IMPORT_ACROSS_PLASMA_MEMBRANE
Species: Mus musculus
Database: MSigDB 2026.2.Mm, GO biological process
Description: sodium ion import across plasma membrane
Exact source: GO:0098719

Members (29):
- Ank3 (ankyrin 3, epithelial)
- Asic5 (acid-sensing ion channel family member 5)
- Drd3 (dopamine receptor D3)
- Hcn2 (hyperpolarization-activated, cyclic nucleotide-gated K+ 2)
- Hcn4 (hyperpolarization-activated, cyclic nucleotide-gated K+ 4)
- Nedd4l (neural precursor cell expressed, developmentally down-regulated gene 4-like)
- Pcsk9 (proprotein convertase subtilisin/kexin type 9)
- Scn5a (sodium channel, voltage-gated, type V, alpha)
- Scnn1a (sodium channel, nonvoltage-gated 1 alpha)
- Scnn1b (sodium channel, nonvoltage-gated 1 beta)
- Scnn1g (sodium channel, nonvoltage-gated 1 gamma)
- Slc12a2 (solute carrier family 12, member 2)
- Slc34a1 (solute carrier family 34 (sodium phosphate), member 1)
- Slc5a1 (solute carrier family 5 (sodium/glucose cotransporter), member 1)
- Slc5a2 (solute carrier family 5 (sodium/glucose cotransporter), member 2)
- Slc5a6 (solute carrier family 5 (sodium-dependent vitamin transporter), member 6)
- Slc6a1 (solute carrier family 6 (neurotransmitter transporter, GABA), member 1)
- Slc8a1 (solute carrier family 8 (sodium/calcium exchanger), member 1)
- Slc9a1 (solute carrier family 9 (sodium/hydrogen exchanger), member 1)
- Slc9a2 (solute carrier family 9 (sodium/hydrogen exchanger), member 2)
- Slc9a3 (solute carrier family 9 (sodium/hydrogen exchanger), member 3)
- Slc9a4 (solute carrier family 9 (sodium/hydrogen exchanger), member 4)
- Slc9a5 (solute carrier family 9 (sodium/hydrogen exchanger), member 5)
- Slc9a6 (solute carrier family 9 (sodium/hydrogen exchanger), member 6)
- Slc9a7 (solute carrier family 9 (sodium/hydrogen exchanger), member 7)
- Slc9a9 (solute carrier family 9 (sodium/hydrogen exchanger), member 9)
- Slc9c1 (solute carrier family 9, subfamily C (Na+-transporting carboxylic acid decarboxylase), member 1)
- Stk39 (serine/threonine kinase 39)
- Trpm4 (transient receptor potential cation channel, subfamily M, member 4)
